Organism: Mus musculus
Source: miEAA, GO Annotations indirect mature

microRNAs (103):
- mmu-miR-1967
- mmu-miR-5125
- mmu-miR-466i-5p
- mmu-miR-1960
- mmu-miR-674-5p
- mmu-miR-291a-5p
- mmu-miR-692
- mmu-miR-19a-3p
- mmu-miR-425-5p
- mmu-miR-330-5p
- mmu-miR-466k
- mmu-miR-532-5p
- mmu-miR-494-3p
- mmu-miR-377-3p
- mmu-miR-3079-5p
- mmu-miR-434-3p
- mmu-miR-223-3p
- mmu-miR-291b-5p
- mmu-miR-185-5p
- mmu-miR-3087-3p
- mmu-let-7b-5p
- mmu-miR-329-3p
- mmu-miR-466f-3p
- mmu-miR-3473d
- mmu-miR-3084-3p
- mmu-miR-881-3p
- mmu-miR-466m-3p
- mmu-miR-297a-5p
- mmu-miR-301b-3p
- mmu-miR-876-5p
- mmu-miR-141-3p
- mmu-miR-148a-3p
- mmu-miR-546
- mmu-miR-804
- mmu-miR-3470b
- mmu-miR-153-3p
- mmu-miR-15a-5p
- mmu-miR-22-3p
- mmu-miR-511-5p
- mmu-miR-342-3p
- mmu-miR-1933-3p
- mmu-miR-194-5p
- mmu-miR-1843a-5p
- mmu-miR-181a-5p
- mmu-miR-5113
- mmu-miR-3069-5p
- mmu-miR-466i-3p
- mmu-miR-5099
- mmu-miR-3966
- mmu-miR-30e-5p
- mmu-miR-1191a
- mmu-miR-717
- mmu-miR-24-3p
- mmu-miR-1193-3p
- mmu-miR-362-3p
- mmu-miR-665-3p
- mmu-miR-5135
- mmu-miR-3066-5p
- mmu-miR-3110-5p
- mmu-miR-3097-3p
- mmu-miR-741-3p
- mmu-miR-380-3p
- mmu-miR-5134-5p
- mmu-miR-1896
- mmu-miR-124-3p
- mmu-miR-453
- mmu-miR-129-5p
- mmu-miR-297b-5p
- mmu-miR-152-3p
- mmu-miR-495-3p
- mmu-miR-340-5p
- mmu-miR-19b-3p
- mmu-miR-668-3p
- mmu-miR-216b-5p
- mmu-miR-7a-5p
- mmu-miR-3473c
- mmu-miR-3473a
- mmu-miR-200a-3p
- mmu-miR-297c-5p
- mmu-miR-7b-5p
- mmu-miR-3082-5p
- mmu-miR-326-3p
- mmu-miR-148b-3p
- mmu-miR-362-5p
- mmu-miR-511-3p
- mmu-miR-17-5p
- mmu-miR-324-3p
- mmu-miR-709
- mmu-miR-466o-3p
- mmu-miR-298-5p
- mmu-miR-466d-5p
- mmu-miR-466l-5p
- mmu-miR-139-5p
- mmu-miR-34b-5p
- mmu-miR-466q
- mmu-miR-541-5p
- mmu-miR-882
- mmu-miR-758-3p
- mmu-miR-1199-5p
- mmu-miR-466n-3p
- mmu-miR-145a-5p
- mmu-miR-1192
- mmu-miR-9-5p

microRNA set: exocytosis (GO:0006887)
